Structure: parietal epithelium of s-shaped body
Species: Mus musculus
Database: Alliance of Genome Resources curated wild-type expression
Identifier: EMAPA:27768
Parent terms: is a metanephros parietal epithelium; part of proximal segment of s-shaped body
Aspect: anatomical structure

Genes expressed here (8):
- Sema5a (sema domain, seven thrombospondin repeats (type 1 and type 1-like), transmembrane domain (TM) and short cytoplasmic domain, (semaphorin) 5A): (TS23, RNA in situ)
- Elavl1 (ELAV like RNA binding protein 1): (TS23, RNA in situ)
- Osr2 (odd-skipped related 2): (TS23, RNA in situ)
- Tmem100 (transmembrane protein 100): (TS23, RNA in situ)
- Cyp1b1 (cytochrome P450, family 1, subfamily b, polypeptide 1): (TS23, RNA in situ)
- Pax8 (paired box 8): (TS23, RNA in situ)
- Wt1 (WT1 transcription factor): (TS27, RNA in situ); (TS23, RNA in situ); 2 more
- Tes (testin LIM domain protein): (TS23, RNA in situ)
